Organism: Homo sapiens
Source: miEAA, miRTarBase mature

microRNAs (15):
hsa-miR-125b-1-3p, hsa-miR-194-5p, hsa-miR-302b-5p, hsa-miR-302d-5p, hsa-miR-452-3p, hsa-miR-452-5p, hsa-miR-4639-3p, hsa-miR-484, hsa-miR-5000-5p, hsa-miR-515-5p, hsa-miR-519d-5p, hsa-miR-519e-5p, hsa-miR-5695, hsa-miR-6794-3p, hsa-miR-759

microRNA set: ITGA9
